# ML215

Organism: Homo sapiens
Source: Probes & Drugs

Targets (9):
- BLM (BLM RecQ like helicase): biochemical pActivity 4.6
- ERVW-1 (endogenous retrovirus group W member 1, envelope): biochemical pActivity 4.9
- GPR55 (G protein-coupled receptor 55): biochemical pActivity 6.18
- KMT2A (lysine methyltransferase 2A): biochemical pActivity 5.4
- MEN1 (menin 1): biochemical pActivity 5.4
- POLB (DNA polymerase beta): biochemical pActivity 4.5
- PTPN11 (protein tyrosine phosphatase non-receptor type 11): biochemical pActivity 4.95
- RORC (RAR related orphan receptor C): biochemical pActivity 4.65
- TDP1 (tyrosyl-DNA phosphodiesterase 1): biochemical pActivity 4.4
